Compound: NAMINIDIL
Species: Homo sapiens
Database: Probes & Drugs

Targets (4):
- ABCC9 (ATP binding cassette subfamily C member 9): opener; drug target
- ABCC8 (ATP binding cassette subfamily C member 8): opener; drug target
- KCNJ11 (potassium inwardly rectifying channel subfamily J member 11): opener; drug target
- KCNJ8 (potassium inwardly rectifying channel subfamily J member 8): opener; drug target
